# larval ventral midline glial cell

Organism: Drosophila melanogaster
Source: Alliance of Genome Resources curated wild-type expression

Larval midline glial cell located ventral to the commissures (Wheeler et al., 2006). It wraps one or both of the anterior and posterior commissures with its processes (Wheeler et al., 2006). There is usually one of these cells per neuromere (Wheeler et al., 2006).

Genes expressed here (74):
- CG4829 (uncharacterized protein): (embryonic stage 15, RNA in situ); (embryonic stage 14, RNA in situ); 2 more
- HGTX (HGTX): (embryonic stage 12, RNA in situ); (embryonic stage 11, RNA in situ)
- l(1)sc (lethal of scute): (embryonic stage 12, RNA in situ); (embryonic stage 11, RNA in situ)
- Cad74A (Cadherin 74A): (embryonic stage 12, RNA in situ); (embryonic stage 11, RNA in situ)
- slp2 (sloppy paired 2): (embryonic stage 11, RNA in situ); (embryonic stage 12, RNA in situ)
- nebu (nebulosa): (embryonic stage 13, RNA in situ); (embryonic stage 14, RNA in situ); 2 more
- nvy (nervy): (embryonic stage 11, RNA in situ); (embryonic stage 12, RNA in situ)
- NimC4 (Nimrod C4): (embryonic stage 16, RNA in situ); (embryonic stage 14, RNA in situ); 2 more
- Lpin (Lipin): (embryonic stage 11, RNA in situ); (embryonic stage 12, RNA in situ)
- hebe (hebe): (embryonic stage 15, RNA in situ); (embryonic stage 14, RNA in situ); 2 more
- DIP-alpha (Dpr-interacting protein alpha): (embryonic stage 14, RNA in situ); (embryonic stage 13, RNA in situ); 2 more
- CG13248 (uncharacterized protein): (embryonic stage 15, RNA in situ); (embryonic stage 16, RNA in situ); 2 more
- gcm (glial cells missing): (third instar larval stage, in situ reporter) PMID:17654713
- shep (alan shepard): (embryonic stage 11, RNA in situ); (embryonic stage 12, RNA in situ)
- Pvf3 (PDGF- and VEGF-related factor 3): (embryonic stage 12, RNA in situ); (embryonic stage 11, RNA in situ)
- Mnt (Mnt): (embryonic stage 16, RNA in situ); (embryonic stage 15, RNA in situ); 4 more
- CG18417 (uncharacterized protein): (embryonic stage 14, RNA in situ); (embryonic stage 13, RNA in situ); 2 more
- knrl (knirps-like): (embryonic stage 11, RNA in situ); (embryonic stage 12, RNA in situ)
- Octbeta1R (Octopamine beta1 receptor): (embryonic stage 13, RNA in situ); (embryonic stage 15, RNA in situ); 2 more
- CG5149 (uncharacterized protein): (embryonic stage 14, RNA in situ); (embryonic stage 15, RNA in situ); 2 more
- TP53INP (Tumor protein p53 inducible nuclear protein): (embryonic stage 11, RNA in situ); (embryonic stage 15, RNA in situ); 4 more
- mab-21 (mab-21): (embryonic stage 16, RNA in situ); (embryonic stage 13, RNA in situ); 2 more
- zfh1 (Zn finger homeodomain 1): (embryonic stage 11, RNA in situ); (embryonic stage 12, RNA in situ)
- wry (weary): (embryonic stage 14, RNA in situ); (embryonic stage 13, RNA in situ); 2 more
- CG6044 (uncharacterized protein): (embryonic stage 13, RNA in situ); (embryonic stage 15, RNA in situ); 2 more
- CG11426 (uncharacterized protein): (embryonic stage 15, RNA in situ); (embryonic stage 16, RNA in situ); 2 more
- dbo (diablo): (embryonic stage 11, RNA in situ); (embryonic stage 12, RNA in situ)
- CG15117 (uncharacterized protein): (embryonic stage 13, RNA in situ); (embryonic stage 15, RNA in situ); 2 more
- nerfin-1 (nervous fingers 1): (embryonic stage 11, RNA in situ); (embryonic stage 12, RNA in situ)
- slim (scruin like at the midline): (embryonic stage 13, RNA in situ); (embryonic stage 15, RNA in situ); 2 more
- Tsp2A (Tetraspanin 2A): (embryonic stage 15, RNA in situ); (embryonic stage 14, RNA in situ); 2 more
- jus (julius seizure): (embryonic stage 15, RNA in situ); (embryonic stage 16, RNA in situ); 2 more
- MFS3 (Major Facilitator Superfamily Transporter 3): (embryonic stage 15, RNA in situ); (embryonic stage 13, RNA in situ); 2 more
- CASK (CASK): (embryonic stage 11, RNA in situ); (embryonic stage 12, RNA in situ)
- NetA (Netrin-A): (embryonic stage 11, RNA in situ); (embryonic stage 12, RNA in situ)
- CG30116 (uncharacterized protein): (embryonic stage 13, RNA in situ); (embryonic stage 14, RNA in situ); 2 more
- Got1 (Glutamate oxaloacetate transaminase 1): (embryonic stage 13, RNA in situ); (embryonic stage 15, RNA in situ); 2 more
- Mes2 (Mesoderm-expressed 2): (embryonic stage 12, RNA in situ); (embryonic stage 11, RNA in situ)
- wrapper (wrapper): (embryonic stage 13, RNA in situ); (embryonic stage 14, RNA in situ); 2 more
- fkh (fork head): (embryonic stage 12, RNA in situ); (embryonic stage 11, RNA in situ)
- Ptp4E (Protein tyrosine phosphatase 4E): (embryonic stage 11, RNA in situ); (embryonic stage 12, RNA in situ)
- sog (short gastrulation): (embryonic stage 12, RNA in situ); (embryonic stage 11, RNA in situ)
- rau (rau): (embryonic stage 11, RNA in situ); (embryonic stage 12, RNA in situ); 4 more
- Gabat (gamma-aminobutyric acid transaminase): (embryonic stage 13, RNA in situ); (embryonic stage 16, RNA in situ); 2 more
- CG45075 (uncharacterized protein): (embryonic stage 12, RNA in situ); (embryonic stage 11, RNA in situ)
- CG32354 (uncharacterized protein): (embryonic stage 13, RNA in situ); (embryonic stage 14, RNA in situ); 2 more
- pod1 (pod1 coronin): (embryonic stage 12, RNA in situ); (embryonic stage 11, RNA in situ)
- CG6126 (uncharacterized protein): (embryonic stage 13, RNA in situ); (embryonic stage 16, RNA in situ); 2 more
- Sulf1 (Sulfated): (embryonic stage 14, RNA in situ); (embryonic stage 13, RNA in situ); 2 more
- Mmp1 (Matrix metalloproteinase 1): (embryonic stage 14, RNA in situ); (embryonic stage 16, RNA in situ); 2 more
- Kr-h1 (Kruppel homolog 1): (embryonic stage 11, RNA in situ); (embryonic stage 12, RNA in situ)
- nemy (no extended memory): (embryonic stage 13, RNA in situ); (embryonic stage 14, RNA in situ); 2 more
- Hsp27 (Heat shock protein 27): (embryonic stage 11, RNA in situ); (embryonic stage 12, RNA in situ)
- D (Dichaete): (embryonic stage 15, RNA in situ); (embryonic stage 13, RNA in situ); 2 more
- CG6225 (uncharacterized protein): (embryonic stage 16, RNA in situ); (embryonic stage 13, RNA in situ); 2 more
- vir-1 (virus-induced RNA 1): (embryonic stage 15, RNA in situ); (embryonic stage 16, RNA in situ); 2 more
- CG10359 (uncharacterized protein): (embryonic stage 13, RNA in situ); (embryonic stage 15, RNA in situ); 2 more
- GlcAT-P (Glucuronyltransferase P): (embryonic stage 14, RNA in situ); (embryonic stage 16, RNA in situ); 2 more
- Jhbp1 (Juvenile hormone binding protein 1): (embryonic stage 15, RNA in situ); (embryonic stage 16, RNA in situ); 2 more
- Tsp42Ee (Tetraspanin 42Ee): (embryonic stage 11, RNA in situ); (embryonic stage 12, RNA in situ)
- mfas (midline fasciclin): (embryonic stage 11, RNA in situ); (embryonic stage 12, RNA in situ)
- Stam (Signal transducing adaptor molecule): (embryonic stage 11, RNA in situ); (embryonic stage 12, RNA in situ)
- sim (single-minded): (embryonic stage 13, RNA in situ); (embryonic stage 11, RNA in situ); 4 more
- hid (head involution defective): (embryonic stage 15, RNA in situ); (embryonic stage 14, RNA in situ); 2 more
- CG31145 (uncharacterized protein): (embryonic stage 14, RNA in situ); (embryonic stage 13, RNA in situ); 2 more
- Ect3 (Ectoderm-expressed 3): (embryonic stage 11, RNA in situ); (embryonic stage 12, RNA in situ)
- CG11902 (uncharacterized protein): (embryonic stage 13, RNA in situ); (embryonic stage 16, RNA in situ); 2 more
- CenB1A (Centaurin beta 1A): (embryonic stage 11, RNA in situ); (embryonic stage 12, RNA in situ)
- Gdi (GDP dissociation inhibitor): (embryonic stage 13, RNA in situ); (embryonic stage 15, RNA in situ); 2 more
- DIP-gamma (Dpr-interacting protein gamma): (embryonic stage 13, RNA in situ); (embryonic stage 16, RNA in situ); 2 more
- AhcyL1 (Adenosylhomocysteinase like 1): (embryonic stage 15, RNA in situ); (embryonic stage 16, RNA in situ); 2 more
- gb (genderblind): (embryonic stage 16, RNA in situ); (embryonic stage 15, RNA in situ); 2 more
- aos (argos): (embryonic stage 12, RNA in situ); (embryonic stage 11, RNA in situ)
- ringer (ringmaker): (embryonic stage 15, RNA in situ); (embryonic stage 14, RNA in situ); 2 more

Identifier: FBbt:00001317
Synonyms: midline ventral glial cell
Parent terms: is a midline glial cell; is a larval VNC ensheathing glial cell
